Gene list: snrnp
Species: Homo sapiens
Database: Harmonizome dataset GeneRIF Biological Term Annotations
Description: A complex composed of RNA of the small nuclear RNA (snRNA) class and protein, found in the nucleus of a eukaryotic cell. These are typically named after the snRNA(s) they contain, e.g. U1 snRNP or U4/U6 snRNP. Many, but not all, of these complexes are involved in splicing of nuclear mRNAs. (Gene Ontology, GO_0030532)
Set type: biological term
Association: gene-biological term associations from literature-supported statements describing functions of genes
Measurement: association by literature curation

Genes (61):
- BCL2L1 (BCL2 like 1)
- CCNT1 (cyclin T1)
- CCNT2 (cyclin T2)
- CDK9 (cyclin dependent kinase 9)
- COIL (coilin)
- DDX42 (DEAD-box helicase 42)
- DDX46 (DEAD-box helicase 46)
- ELOB (elongin B)
- FGFR2 (fibroblast growth factor receptor 2)
- GEMIN2 (gem nuclear organelle associated protein 2)
- GEMIN5 (gem nuclear organelle associated protein 5)
- GEMIN6 (gem nuclear organelle associated protein 6)
- GEMIN7 (gem nuclear organelle associated protein 7)
- GEMIN8 (gem nuclear organelle associated protein 8)
- HEXIM1 (HEXIM P-TEFb complex subunit 1)
- HMGA1 (high mobility group AT-hook 1)
- HNRNPL (heterogeneous nuclear ribonucleoprotein L)
- LAMTOR2 (late endosomal/lysosomal adaptor, MAPK and MTOR activator 2)
- LARP7 (La ribonucleoprotein 7, transcriptional regulator)
- LSM10 (LSM10, U7 small nuclear RNA associated)
- LSM11 (LSM11, U7 small nuclear RNA associated)
- NCOR1 (nuclear receptor corepressor 1)
- NEWENTRY
- PCBP1 (poly(rC) binding protein 1)
- PPM1G (protein phosphatase, Mg2+/Mn2+ dependent 1G)
- PPP1CA (protein phosphatase 1 catalytic subunit alpha)
- PPP2CA (protein phosphatase 2 catalytic subunit alpha)
- PPP2CB (protein phosphatase 2 catalytic subunit beta)
- PPP6C (protein phosphatase 6 catalytic subunit)
- PRMT5 (protein arginine methyltransferase 5)
- PRMT7 (protein arginine methyltransferase 7)
- PRP4K (pre-mRNA processing factor kinase PRP4K)
- PRPF3 (pre-mRNA processing factor 3)
- PRPF31 (pre-mRNA processing factor 31)
- RBM25 (RNA binding motif protein 25)
- RBM8A (RNA binding motif protein 8A)
- RN7SK (RNA component of 7SK nuclear ribonucleoprotein)
- RNU1-1 (RNA, U1 small nuclear 1)
- RNU1-4 (RNA, U1 small nuclear 4)
- RNU2-1 (RNA, U2 small nuclear 1)
- SART1 (spliceosome associated factor 1, recruiter of U4/U6.U5 tri-snRNP)
- SART3 (spliceosome associated factor 3, U4/U6 recycling protein)
- SF3A1 (splicing factor 3a subunit 1)
- SF3B1 (splicing factor 3b subunit 1)
- SMN1 (survival of motor neuron 1, telomeric)
- SMN2 (survival of motor neuron 2, centromeric)
- SND1 (staphylococcal nuclease and tudor domain containing 1)
- SNRNP200 (small nuclear ribonucleoprotein U5 subunit 200)
- SNRNP70 (small nuclear ribonucleoprotein U1 subunit 70)
- SNRPA1 (small nuclear ribonucleoprotein polypeptide A')
- SNRPB (small nuclear ribonucleoprotein polypeptides B and B1)
- SNRPB2 (small nuclear ribonucleoprotein polypeptide B2)
- SNRPC (small nuclear ribonucleoprotein polypeptide C)
- SNRPN (small nuclear ribonucleoprotein polypeptide N)
- SRSF9 (serine and arginine rich splicing factor 9)
- STRAP (serine/threonine kinase receptor associated protein)
- TAF15 (TATA-box binding protein associated factor 15)
- TIA1 (TIA1 cytotoxic granule associated RNA binding protein)
- TIAL1 (TIA1 cytotoxic granule associated RNA binding protein like 1)
- U2AF2 (U2 small nuclear RNA auxiliary factor 2)
- XPO1 (exportin 1)
